GO term: aspartate transmembrane transport
Species: Canis lupus familiaris
Database: Gene Ontology annotations
Description: The process in which aspartate is transported across a lipid bilayer, from one side of a membrane to the other.
Identifier: GO:0015810
Parent terms: is a amino acid transmembrane transport; is a C4-dicarboxylate transport; is a acidic amino acid transport; is a nitrogen compound transport; is a carboxylic acid transmembrane transport
Child terms with annotated genes: D-aspartate transmembrane transport (2); L-aspartate transmembrane transport (13)
Aspect: biological process
Evidence codes: IBA biological aspect of ancestor; IEA electronic annotation

Genes annotated directly (3):
- SLC3A1 (solute carrier family 3 member 1): involved in, IEA
- LRRC8A (leucine rich repeat containing 8 VRAC subunit A): involved in, IBA
- SLC25A22 (solute carrier family 25 member 22): involved in, IEA

Genes annotated directly: involved in, IBA; IEA (6):
A0A8I3NC10 LRRC8D LRRC8E SLC25A12 SLC25A13 SLC25A18

Further genes annotated to more specific terms (8):
- SLC1A4 (solute carrier family 1 member 4)
- UCP2 (uncoupling protein 2)
- SLC1A5 (solute carrier family 1 member 5)
- SLC1A7 (solute carrier family 1 member 7)
- SLC1A1 (solute carrier family 1 member 1)
- SLC1A2 (solute carrier family 1 member 2)
- SLC1A3 (solute carrier family 1 member 3)
- SLC1A6 (solute carrier family 1 member 6)
